3'-5'-RNA exonuclease activity
Escherichia coli K-12, Gene Ontology annotations

Catalysis of the sequential cleavage of mononucleotides from a free 3' terminus of an RNA molecule.

Identifier: GO:0000175
Synonyms: 3'-5' exoribonuclease activity; 3'-5'-exoribonuclease activity
Parent terms: is a 3'-5' exonuclease activity; is a RNA exonuclease activity, producing 5'-phosphomonoesters
Child terms with annotated genes: exoribonuclease II activity (2)
Aspect: molecular function
Evidence codes: IBA biological aspect of ancestor; IDA direct assay; IEA electronic annotation

Genes annotated directly (8):
- orn (oligoribonuclease): enables, IDA PMID:9573169; IEA
- pnp (polynucleotide phosphorylase): enables, IDA PMID:7509797; IBA
- rnd (RNase D): enables, IDA PMID:7509797; IBA
- rnr (RNase R): enables, IDA PMID:11948193; IDA PMID:336626
- rnt (ribonuclease T): enables, IDA PMID:3888994
- rph (truncated RNase PH): enables, IDA PMID:7509797; IEA
- sbcB (exodeoxyribonuclease I): enables, IEA
- tatD (3' -> 5' ssDNA/RNA exonuclease TatD): enables, IDA PMID:25114049; IEA

Further genes annotated to more specific terms (1):
rnb
